Organism: Homo sapiens
Source: miEAA, miRWalk Diseases mature

microRNAs (1):
- hsa-miR-155-5p

microRNA set: Virus Diseases
